Organism: Homo sapiens
Source: Harmonizome dataset GAD Gene-Disease Associations
Set type: disease
Association: gene-disease associations curated from genetic association studies
Measurement: genetic association by data aggregation from genome-wide association and other genetic association studies

Genes (8):
ITGAE, IL10, TLR9, NR3C1, TLR4, IL1B, IL4, TGFB1

Set: graves ophthalmopathy; thyroid associated opthalmopathies
disease cluster belonging to disease group immune (Genetic Association Database)
